Gene list: Driver genes in LMS
Species: Homo sapiens
Database: IntOGen compendium of mutational cancer drivers
Parent terms: is a Cancer driver genes, all tumour types

Drivers (15):
- AR (androgen receptor): activating, (5% of 43 samples, HARTWIG_WGS_LMS_2023)
- ATRX (ATRX chromatin remodeler): loss of function, (19% of 43 samples, HARTWIG_WGS_LMS_2023); (15% of 67 samples, ICGC_WGS_LMS_LMS_FR_2019)
- CAMTA1 (calmodulin binding transcription activator 1): activating, (5% of 43 samples, HARTWIG_WGS_LMS_2023)
- DDX6 (DEAD-box helicase 6): loss of function, (3% of 67 samples, ICGC_WGS_LMS_LMS_FR_2019)
- ERBB2 (erb-b2 receptor tyrosine kinase 2): activating, (7% of 43 samples, HARTWIG_WGS_LMS_2023)
- GLI1 (GLI family zinc finger 1): loss of function, (6% of 34 samples, PCAWG_WGS_BONE_LEIOMYO)
- MDM2 (MDM2 proto-oncogene): activating, (6% of 34 samples, PCAWG_WGS_BONE_LEIOMYO)
- NCOR2 (nuclear receptor corepressor 2): ambiguous mode, (31% of 67 samples, ICGC_WGS_LMS_LMS_FR_2019)
- NF1 (neurofibromin 1): activating, (5% of 43 samples, HARTWIG_WGS_LMS_2023)
- PIK3CA (phosphatidylinositol-4,5-bisphosphate 3-kinase catalytic subunit alpha): activating, (9% of 34 samples, PCAWG_WGS_BONE_LEIOMYO)
- RB1 (RB transcriptional corepressor 1): loss of function, (6% of 34 samples, PCAWG_WGS_BONE_LEIOMYO); (12% of 67 samples, ICGC_WGS_LMS_LMS_FR_2019)
- TP53 (tumor protein p53): loss of function, (49% of 43 samples, HARTWIG_WGS_LMS_2023); (15% of 34 samples, PCAWG_WGS_BONE_LEIOMYO); 1 more
- TRRAP (transformation/transcription domain associated protein): activating, (6% of 34 samples, PCAWG_WGS_BONE_LEIOMYO)
- USP9X (ubiquitin specific peptidase 9 X-linked): activating, (5% of 43 samples, HARTWIG_WGS_LMS_2023)
- WNK2 (WNK lysine deficient protein kinase 2): activating, (5% of 43 samples, HARTWIG_WGS_LMS_2023); (3% of 67 samples, ICGC_WGS_LMS_LMS_FR_2019)
